SNU-C4
Homo sapiens, Enrichr library DepMap CRISPR GeneDependency CellLines 2023

Set type: genes whose CRISPR knockout reduces the fitness of a cancer cell line
Resource: https://depmap.org/

Genes (459):
ACACA, ACD, ADAT3, ADRM1, ADSS2, AGAP2, AGR2, AIFM1, AMFR, ANAPC13, AP3B1, APC, AQP7, ARHGEF7, ARL10, ARMC5, ASCC3, ATIC, ATMIN, ATP23, ATP2B1, ATP5ME, ATP5MG, ATP5PF, ATP5PO,
ATP7A, AURKAIP1, AVEN, AVPR1A, AXIN1, BAP1, BARD1, BARHL2, BCAP31, BCS1L, BET1, BLOC1S3, BMPR2, BRAP, BRCA1, BRCA2, BRD2, BTAF1, C17orf58, C1QBP, C1QTNF4, CAD, CAMLG, CARM1, CASC3,
CCDC87, CCNL2, CDCA3, CDK13, CDK6, CDX2, CENPX, CEP135, CEP43, CEPT1, CFDP1, CHCHD3, CHKA, CHTF18, CHTOP, CIRSR, CIT, CITED2, CITED4, CKS2, CMC1, CNOT9, COASY, COG4, COG7,
COIL, COMMD8, COP1, COQ2, COX10, COX11, COX15, COX5B, COX6B1, CPAMD8, CRYGD, CSDE1, CTAGE1, CTNNB1, CYC1, DAZAP1, DDN, DDX39A, DEPDC1, DET1, DHODH, DIDO1, DNAJA1, DOT1L, DPM2,
DPY19L2, DPY30, DUXA, DYNC1LI2, E2F3, EAF1, EED, EEF1E1, EGFR, EHMT2, EIF4E2, EIF5AL1, EMC4, EP300, EPC1, EPOP, ERAL1, ERBB2, ESYT1, EXOC4, F3, FAM110D, FAM185A, FAM229A, FAM50A,
FANCM, FARS2, FASN, FOSL2, FOXA1, FPGS, GART, GATC, GCN1, GET1, GET4, GIGYF2, GLTP, GMNN, GOLGA2, GOLGA6B, GOLGA8M, GON7, GPATCH1, GRK2, H2AC8, H2BC26, HAPLN2, HAPSTR1, HBS1L,
HDAC7, HEATR3, HEMK2, HM13, HMGN1, HNF1B, HNRNPA1L2, HNRNPR, HNRNPUL2, HOXD13, HSD17B10, HSD17B12, HSF1, HSPA14, HUS1, ICE2, IGLON5, IMMT, IMPDH2, IPO4, IPO5, ISYNA1, JMJD6, KATNB1, KEAP1,
KIAA1143, KIF14, KLF5, KMT2D, KNG1, KNTC1, KRABD5, KRAS, KRTAP13-3, KRTAP4-3, KRTAP5-3, KRTDAP, KXD1, LCE3A, LENG1, LENG8, LGALS9B, LIN54, LLPH, LSM12, LUC7L2, MARCHF5, MBTPS2, MCMBP, MDM2,
MDM4, MED10, MED19, MEMO1, METTL1, METTL17, MGAT1, MICOS10, MIMS1, MLX, MRM2, MRPL12, MRPL15, MRPL17, MRPL18, MRPL20, MRPL24, MRPL28, MRPL44, MRPL46, MRPS18B, MRPS26, MRPS27, MRPS28, MRPS30,
MRPS31, MRPS35, MRPS7, MT1G, MTCH2, MTF1, MTHFD1, MYB, MYBL2, NAA30, NAA35, NAF1, NAMPT, NASP, NCOA6, NDUFA13, NDUFA6, NDUFA8, NDUFAF2, NDUFAF3, NDUFV1, NFKBIE, NFRKB, NFYA, NGLY1,
NIPBL, NRDC, NSMCE4A, NSRP1, NSUN2, NUTM2A, NXT1, ODR4, OLA1, OR10H1, OR1E2, OR2T2, OR2T27, OR4C46, OSBPL9, OST4, PAGR1, PAXIP1, PDCD6, PDE12, PDS5A, PDSS1, PDZK1IP1, PEX1, PEX26,
PEX6, PFAS, PFDN4, PGBD2, PHF12, PIK3CA, PNKP, POLG2, POLR1G, POLR2M, POM121, PPA2, PPIH, PPM1D, PPM1G, PPP1R1A, PPP6C, PPP6R3, PRCC, PRDM10, PRKRIP1, PRPF39, PRR7, PRRC2C, PSMG1,
PSTK, PTAR1, PTBP1, PTDSS1, PTK2, PTOV1, PTTG1, PUS7, RAB10, RAB43, RAB6A, RABIF, RABL2A, RAC3, RANBP1, RARS2, RBM10, RBM12, RBM15, RBM27, RBM33, RBM34, RBM47, RBSN, RCC1L,
RCOR1, RFC1, RFK, RNASEH2A, RNASEH2C, RNF181, ROCK1, RPL22L1, RPRD1B, RPRD2, RPUSD4, RREB1, SAMD4B, SAMHD1, SATB2, SBK1, SCAF8, SCG5, SCNM1, SDHB, SEC23B, SERF2, SHC1, SHLD2, SIGLEC11,
SINHCAF, SKIC2, SKIC3, SLC20A1, SLC25A22, SLC27A2, SLC2A1, SLC39A10, SLC3A2, SLC7A5, SMAD7, SMARCD1, SNRNP48, SNRPA, SOS1, SOX9, SPIC, SPRING1, SPTLC2, SREBF1, SSX5, STK40, STX4, STXBP3, SUGP2,
SUZ12, SVBP, SYNCRIP, SYNPO2L, TACC3, TADA2B, TAF1D, TAF5L, TAFAZZIN, TBC1D28, TCF7L2, TEDC1, TEDC2, TERF2IP, TGFBR1, TGFBR2, TGIF1, THRAP3, THUMPD1, TIPRL, TMEM208, TMEM242, TMEM41B, TMEM54, TMEM80,
TMX2, TOX4, TPBGL, TRIM28, TRIM61, TRIR, TRIT1, TRMT1, TRMT10C, TRMT6, TRNAU1AP, TSC1, TSC2, TSC22D2, TSEN34, TTC7A, TUBB4B, TUBE1, TWNK, UAP1, UBAP2L, UBE2H, UBE2J2, UBE2S, UBE2V1,
UBE2Z, UBE4B, UBR1, UCHL5, UMPS, UQCC3, UQCR10, UQCRB, UQCRQ, USE1, USP18, USP24, UXS1, VEZF1, VMA21, VPS52, VPS53, WAPL, WDR4, WDR48, WDR62, WRN, XRCC2, YAP1, ZBTB12,
ZC3H13, ZFC3H1, ZFR, ZNF143, ZNF205, ZNF236, ZNF322, ZNF730, ZNRD2
